BIOCARTA_IGF1MTOR_PATHWAY
Homo sapiens, MSigDB C2, Enrichment Map gene sets

Genes (18):
EIF2B5, EIF2S1, EIF2S2, EIF2S3, EIF4E, EIF4EBP1, GSK3B, IGF1, IGF1R, INPPL1, MTOR, PDK2, PDPK1, PIK3CA, PIK3R1, PPP2CA, PTEN, RPS6KB1
